Relations of Homo sapiens PLEKHH1 in curated interaction databases, through Pathway Commons

PLEKHH1 interacts with APBB1IP (IntAct/BioGRID) [PMID 26186194, 28514442, 33961781]; ARGLU1 (IntAct) [PMID 30698747]; BMI1 (IntAct) [PMID 34316702]; BRK1 (BioGRID) [PMID 33961781]; CHAF1B (IntAct) [PMID 35914814]; CUL4A (BioGRID) [PMID 32235678]; DKK3 (BioGRID) [PMID 33961781]; FKBP5 (BioGRID) [PMID 35271311]; FKBP8 (BioGRID) [PMID 35271311]; HNRNPL (BioGRID) [PMID 28611215]; LPXN (IntAct/BioGRID) [PMID 28514442, 33961781]; MYC (IntAct) [PMID 21150319]; NR3C1 (BioGRID) [PMID 31182584]; PPP4R1L (BioGRID) [PMID 33961781]; PRKN (BioGRID) [PMID 35256949]; PTGES3 (BioGRID) [PMID 33961781].